# 15S-HpETE

Organism: Homo sapiens
Source: Harmonizome dataset MW Enzyme Metabolite Associations
Set type: metabolite
Association: protein-metabolite associations from low-throughput or high-throughput metabolomics studies
Measurement: association by data aggregation

Genes (9):
GPX8, GPX3, GPX7, GPX1, ALOX15, GPX2, ALOX15B, CYP2J2, CYP2C8

Link: https://www.kegg.jp/entry/C05966
